Organism: Homo sapiens
Source: GTRD 20.06 (part 2 of 7)
Method: at least one ChIP-seq meta-cluster of the factor in the promoter, -1000 to +100 bp from the transcription start site

Bound genes, continued:
PNPLA6 ENSG00000215562 AC026458.2 BCAR3 WRAP73 CHPF MRPL21 ENSG00000203709 ZC3H11A GFM2 ENSG00000281311 TMEM59L TTC9 RNA5SP531 LRCH3 MIR1224 TSC2 CCNT2 AKNA PPATP1 GRK6 CLDN14 ENSG00000239500 ORMDL1 ENSG00000227072
JPX WWP1 YJU2B AC005523.1 HLA-DQB1 DSP DTWD2 DNALI1 YAE1 PRKCQ LRRIQ1 HDAC11-AS1 MANF COL6A1 ENSG00000274259 ERMP1 CTPS2 ESYT1 MIR4727 ENSG00000215368 RAB34 MRPS10 THUMPD3-AS1 C1orf53 MATCAP1
KLRG1 KDM8 TSC22D2 SMAD3-AS1 PATL2 TREML1 ELOA MAP3K13 NOS2P3 AL049539.1 UBAP1L HGF GPNMB RNU6-481P DSG2 RBPMS2 CRYGN PPP1R2C LINC00908 SRM PPP1R1A FCHO1 NPL AC005342.1 FLCN
SSBP3 PFKFB2 CTNND2 NRG1-IT1 ENSG00000257155 ENSG00000269352 ZNF398 SETX LOC730098 FBXO11 BBS7 AP000892.1 DLK2 SRP14 ENSG00000259192 NR3C2 NEXN-AS1 GRAP2 AKAP19 LOC124905119 SLF1 VSIG10 ENSG00000257489 GATAD1 CDV3
ENPP3 CCND2-AS1 PIGC HAS2 ENSG00000283270 LPAR6 ENSG00000243993 ENSG00000261965 NSG1 ZNF326 CCDC90B RNA5SP243 TMEM268 BCL2L14 MAML2 AC093010.2 MAP1A ENSG00000278333 OR7E122P SSC5D ENSG00000234800 ENSG00000243491 MAGI3 ENSG00000248727 MYCL
ENSG00000254042 DNAJC16 KNSTRN ENSG00000263125 MSH5 AL359636.1 DIABLO ENSG00000271784 RNA5SP204 TINCR LEMD3 GMPR POGLUT3 AIF1L SP3 SKA2 MIR5696 ZNF614 ITPK1 SPIRE2 LRRC75B UBE2W BAX MIR218-2 TIPIN
CDK5RAP2 ZNF717 CCT6P2 AC068473.5 LIX1L ALPK1 VPS11 TAF4B MAGOH ENSG00000279450 DDX11L5 ABCC5 MEI1 HOXC8 KLK9 ENSG00000251521 KLHDC10 CLCN7 ZCCHC2 ERCC5 GLO1 SPACA9 PLEKHG6 DENND2B MAN2C1
MAP2K4 TRAV5 ACADS ENSG00000278860 ENSG00000227497 RPS2P11 TENT5C LOC124901405 NT5DC3 ERN1 SNORD49A ENSG00000283602 DENND2C GMDS-DT SSH2 ZNF546 ARFGEF1 RPS19 FRAS1 ENSG00000249249 ENSG00000175170 ROCK2 ARPC4 OLFML3 ENSG00000259826
DCP1B CDAN1 ZNF571 COMMD3-BMI1 AC008115.1 LOC105370921 MYOM3 YBEY ERVK3-1 MRPL16 GAB1 CDK2AP2 MED23 NDUFB8 WLS ARL3 PANK4 SENP2 ENSG00000258380 IBA57 LCK ENSG00000257800 HFE DDX20 LZTR1
SNRNP200 PMEPA1 ZNF674-AS1 ENSG00000214265 HNRNPAB ENSG00000260031 AC138956.2 DCTN1 KREMEN2 SCART1 SPART-AS1 BRD2 ENSG00000273571 SMPD4 RNF10 DHRS9 CARD19 AAMP Z95114.4 ENSG00000258967 GPD2 SLC22A5 RN7SL233P ABAT PNCK
LINC03034 CPQ ENSG00000258404 ANKRD22 SNPH MLH3 AC100835.1 LOC124904154 AASDH HMGN4 RPL5 POPDC1-AS1 DCLK3 ITPR1 VARS1 XRN1 IFIH1 HEY2-AS1 ENSG00000250770 ACAT2 TSC1 ITGB1BP1 SHMT2 GATC UBE2J2
SNRPB2 ENSG00000259467 ENSG00000267827 MRPL36 TRPM2 METTL2A BAZ1B PDCD7 TUBGCP2 POLN PRPSAP2 IGFL2-AS1 MEGF6 AP001062.2 RPS2P17 NCAPH2 SAR1A IPO5 ENSG00000225173 FAM227A EXTL2 ESM1 BMAL2 H2AC17 WDTC1
SNRPB DCLRE1B GRSF1 ENSG00000266473 AP005131.3 RPL36A TUBB8P1 TMEM50B RPL39L ST3GAL6 DNAJC11 MIR548AL RIPOR3 HAUS8 GALNT10 PUS7L ENSG00000272896 CYFIP1 XAGE5 ENSG00000267191 OSBPL9 ZNF485 CKMT2-AS1 SLC11A1 NT5M
SH3RF1 CDK18 EFCC1 SEC24C EXOC5P1 SLX4 KCNG1 MAPT ENSG00000255900 PFN1 LTAP1 ENSG00000256557 AC126696.1 RREB1 MT-TE ENSG00000261553 CSTF2T HADHA KMT5C AP2A1 EVC VCAN LCLAT1 ENSG00000233825 CLCN2
VPS13B RGL2 TMEM200A ZKSCAN5 SNHG10 ARL14EPL RBBP7 NECAB1 TMEM132E-DT IRX6 ENSG00000176124 RAB33B LNCTAM34A TRAFD1 ARL2-SNX15 RN7SL771P ENSG00000254388 AC009495.3 TTC28-AS1 TUBB3 KRT19 IL27 SLC28A1 LEMD1-DT FAAH2
MUL1 TM7SF3 NXPH3 BLTP3B MAP4K3 DNAAF4-CCPG1 PMS2 AC012150.1 IDH1 CDK2AP1 SEC16A CRIPT NFKB2 SEZ6L2 ITPRID1 SEPTIN3 SACK1D PIGP FRG1BP ENSG00000259060 SUGT1P4-STRA6LP-CCDC180 AC005899.3 TBC1D9 U2AF1L4 AGA-DT
ENSG00000259692 RAD21-AS1 AC010205.1 ENSG00000249085 AP001267.2 RHPN1 RTP3 AC026688.2 CNOT7 KRT20 IRF1 ENSG00000230530 ENSG00000272663 ENSG00000250962 ANKLE2 ABR TIMM17B BZW1 RPL22 RNF213-AS1 A2ML1 ENSG00000230564 SETBP1 AL096869.3 AC099684.3
HLA-DPA1 LOC100288637 AC020891.1 HS3ST3A1 CDKN2A PLAU NDUFS8 TMEM135 L1CAM ENSG00000271397 TDP2 XPO5 ENSG00000274817 ADAMTS15 MNMIP1 FIG4 SP2 ENSG00000276670 MOCS2-DT FBXL6 RNU5F-1 RALGAPA2 AL122125.1 B4GALT1 ENSG00000258802
AC136475.5 ADGRG1 ENSG00000264589 BRIX1 ENSG00000280530 PRKCI SPPL2A DOCK4 ARRDC2 CRACD BRWD3 LARGE1-AS1 ENSG00000213177 EPB41L3 DRD2 CFAP418-AS1 EMSY-DT DOK6 ULBP3 GREM1 ATP5F1C AC103858.2 FCRLA TPP1 GPSM2
PLPBP LBX2 RHOBTB1 SUPT4H1 C1orf21-DT TMEM100 CEP290 RN7SL285P AC134349.1 AP003119.3 RSL24D1 MRPS26 AL391069.3 UICLM ABI1 CNOT4 ETV5 ENSG00000257921 MTIF2 FKBPL EPS8L1 TDRD10 ZKSCAN2-DT ENSG00000280032 ARL2
AC003102.1 AC067960.1 LINC01922 ZNF852 LGR4-AS1 TTYH1 VPS51P11 NQO1-AS1 AC110769.2 COL7A1 PRKCH-AS1 KC877392.1 RNU6-257P CSTF2 ZNF283 SRGAP1 MIR17HG AC097358.2 MRPL17 CPA5 AC023830.3 AC112907.1 ZNF729 C1QTNF6 ENSG00000269516
DCXR FIGN IFFO1 MEX3C AQP2 PIWIL2 NDE1 LOC124903031 PERP ABL1 LINC02873 EPB41 SPOP AC145207.2 PRRC1 PARP6 AL049629.1 LOC105369728 YIF1B SHB ZFX UBIAD1 RPL27A GSK3B-DT ACOT9
GAS2 GAS2L1 PLIN1 PRKAG1 CDCA2 TFE3 ENSG00000258813 AC105020.6 HNRNPL COQ10B AP1S2 BUB1 WWTR1 MIR4648 SYAP1 PI4KA FAM86JP SLC13A3 IL17RE TCAF1 ENSG00000283233 SUPV3L1 UBE3D ID2-AS1 NAMPTP1
FRMD4B CFL1 STEAP1 MRO ENSG00000261333 CWF19L2 PIN4 TMEM39B ENSG00000275785 ENSG00000235079 ASB2 NEURL1B NDUFC2-KCTD14 RPA3 LMAN2 NOTO ENSG00000269584 CARHSP1-DT ENSG00000100101 FUT4 IGDCC3 PSME3IP1 CLDND1 ARTN ENSG00000204662
MSH4 ILF3 LARP1 NMRAL1 DCLRE1A EPPK1 ENSG00000260537 RGS12 ATG7 MEOX1 DCUN1D2 CBLL1 ZNF180 ENSG00000283000 ADGRL1-AS1 CPLX2 GPCPD1 GCOM1 TRBV13 STYX BMS1 ENSG00000250432 RHPN2 LOC105369147 AARD
ENSG00000279663 AC147067.1 CADM1 RPS7 STPG3-AS1 ENSG00000279086 SUCLG2-DT PDSS1 ENSG00000197692 ZNF256 HGH1 ENSG00000226944 ENSG00000213073 SIGLEC17P STK31 MACROH2A2 ATRX ZNF559-ZNF177 AC016394.2 DRC11L C16orf46 TMEM65 MIOS IDH3A TH
RPL7L1P8 AL023284.4 ENSG00000267750 AL355001.2 FAM111A-DT ENSG00000259171 CCDC88C-DT SRSF11 ANXA2R PDIK1L DPEP1 LINC02541 MAN1C1 FAM221A LSM7 CSE1L-DT TPH2 TRMT1L WNT8A GNAO1 VIM-AS1 TFR2 AC074138.1 RN7SL20P AL135960.1
CA5B HACL2 WDR12 TILRLS TUBGCP3 DDX56 TEX2 COQ5 NLRP14 MDK MIR205HG MED22 TREML4 CDC73 RNF215 SCNN1A TTC38 USP31 MTHFS TAF13 RHBDF1 ENSG00000237797 ZIC2 RTN3 ZNF629
PGBD1 PRMT3 SLAIN1 ATMIN WIF1 FAM193A APCDD1L-DT ARHGEF10L MYPN ZNF687-AS1 MAT2B ALCAM SOX5 ENSG00000231711 RAB43 ENSG00000280389 ENSG00000259867 FILIP1 MIR5589 FAIM2 TMEM123-DT AC023078.1 STXBP6 DNMBP ENSG00000236352
CD53 IER5L NMNAT2 MORN1 ENSG00000115239 FOXO1 CPNE4 ENSG00000279173 MACO1 RNF135 RTL8C ENSG00000226933 LAMTOR4 PIGK NNMT CARS2 MRPL2 ENSG00000258759 CLN8 AC011445.2 FBXO42 KRT18P14 NARS2 CRYM GFRA2
LDHC ANKRD52 ENSG00000271576 PLEKHJ1 PPP3CA-DT AC079766.1 CHURC1 ETF1 PCDHGA2 DTX1 ZNF266 ZC3HC1 AL020996.1 RNU6-883P ENSG00000250344 ENSG00000258411 ZNF644 DBNDD1 PSMC3 LRMDA NDUFAB1 CHMP5 F8 UBE2L3 SELENOH
FAM199X BTNL9 ENSG00000225531 ENSG00000282827 SOCS6 BCL2 ZNF500 ENSG00000280890 LINC01089 NFASC BEX2 LHX6 EPB41L1 AP001157.1 NCOR2 HTR3D TFCP2 CFB HHIP SAXO5 AC016027.3 MIR4757 MEIOB AC006947.1 ENSG00000231566
ENSG00000244559 RPN2 MRNIP ENSG00000262920 TUBAP11 NDRG4 EBLN3P LIPE LINC02212 FAM174A SLFN11 RPS7P4 PSMG1 ENSG00000256176 RUNDC1 FAM86GP ENSG00000213650 MTHFD2P7 LINC02610 FUZ EMC3 C8orf74 EXTL3 OTUB1 ENSG00000279713
RNA5SP324 ANKRD17 GARNL3 VPS29 REPS1 CGB2 TRAF3IP2-AS1 GHRHR PRKD2 LOC105274304 RN7SKP114 SMG9 AL133481.1 LOC101929488 KANSL3 ZNF92 RNU7-180P LINC02899 KANTR PRDX6 ENSG00000258465 ZNF839 DUT NSA2 R3HDM2-DT
AL359915.1 IFT57 HDGF AL645608.2 TAF5L ENSG00000223509 COL25A1-DT LOC105374645 IL34 FAM153CP ENSG00000258711 ENSG00000260103 ENSG00000261416 SOX9-AS1 UNC80 MTARC2 ARPC1A NUP43 MISO1 PGAP3 RRBP1 AC009107.1 ENC1 ENSG00000253227 SNORD104
CENPW ALS2 NXN RASL10A NTNG1 SLC25A35 ENSG00000272459 RTL10 AQP6 PLEC SSR2 TBXT PUM3 AP001363.2 ENSG00000259687 MARCHF6 NDUFAB1P1 RNF166 ASPM TMEM230 POLD2 FITM2 LINC02321 DBIL5P AL590666.3
ENSG00000227685 ZNF433 DLL1 COL4A5 PFDN1 PLPP7 ENSG00000249360 ARFGAP2 DCAF7 GLYR1 CFAP44 ZFAND2A-DT CTAGE11P GRM4 LINC01266 TGFBR3L ATF4 CLASP2 DDN-AS1 HIGD2A GPATCH4 XPO6 AL357673.2 BAALC SYNJ2BP-COX16
SNAPIN PRICKLE2-AS3 ENSG00000163602 ENSG00000275406 NUDT12 LOC388282 ANXA3 HMGCR SLC38A6 AC068993.2 PAWRP1 FBXO33 ENSG00000268173 KRT8P45 MYCBP2-AS1 AC012363.1 RN7SL176P IFITM1 FHIP1A NICN1 GTPBP4 LINC00652 LINC00682 SLC25A16 ENSG00000235013
AC018653.3 ADCY4 ST3GAL2 TMCC1 MIR1253 CABCOCO1 LINC01524 KIAA1191P2 ENSG00000239944 GMNC DYRK2 ZYX ENSG00000251467 VN1R103P PPT1 RRP7A ENSG00000227097 ANK3 CREM CHRDL1 AC005837.4 ZNF517 SMC1B TCF7L1 HEATR4
AC134312.2 AC007663.4 MCUR1 ENSG00000255443 ENSG00000272897 ZNF513 ETS1-AS1 PDZRN3-AS1 AC025259.1 AC010997.5 ADGRB2 ENSG00000234664 CHMP2B DRC9 SLC52A1 PAPOLA GSK3A HMGB1P7 RASSF8 AC021016.3 AC104151.1 SHBG LINC01585 CEP104 SYBU
ZNF777 FCER1G SNORD55 PPIL1 DRC7 H4C16 AL158152.2 ENSG00000260688 MCRIP1 ZDHHC18 TRABD FAUP3 SHOX2 LINC02044 ZNF324B MYC DCAF15 KIAA1614 ASTE1 VMAC TMEM237 IFIT1 SLC26A2 ENSG00000279362 KRT8P10
ENSG00000280351 PLAC9P1 MTMR7 GALK2 TAX1BP1 GDAP1 LINC02985 MAMLD1 ENSG00000278982 NAALAD2 HPF1 ENSG00000279539 STRAP MED31 ENSG00000224367 SCGB1D2 ENSG00000218749 SLC44A3-AS1 RPS2P7 LOC124904686 ZNF230-DT AVL9 CALN1 PFKL ENSG00000256799
RHOJ UGDH-AS1 AC010198.1 POLR1B VSTM5 RAN STK4 LINC01117 ENSG00000244239 ENSG00000261611 PLCE1 MIR1229 CTTNBP2NL AC074389.3 DCTN6 CDK12 CEND1 DNAJA2-DT ENSG00000260724 RLF URB2 NOL9 MARCHF1 ENSG00000272662 MPP3
ENSG00000228141 PPP1R3E DLD RERE UBALD1 TMEM201 ANKRD16 AC022201.2 SLC35H1 AC142472.1 ENSG00000267530 RNH1 ENSG00000279221 SCG3 ST7-AS1 MYOCD POFUT2 BTN2A1 TOGARAM1 ZSWIM2 PIGM ACP7 AL512488.1 NUFIP1 ENSG00000111671
AC008522.1 CNDP1 TTC39C ANAPC13 ZNF641 TRPM3 LHX1 AL450344.3 DDC RANBP3L SPRY1 STMN4 RBM5 RPS6KB2 NDUFB9 DCLK2 DHX15 TRCR1 THRAP3 GLIS1 TMEM51 TIMMDC1 RHNO1 ENSG00000275945 BIRC5
TDRKH AC040169.3 AC124067.2 ENSG00000244301 ZNF185 RNF185 ENSG00000242613 DPH5-DT PHF5A ZNF704 ENSG00000270708 KCNC4 ZNF19 ENSG00000250711 ZNF462 TRIM39 ENSG00000256407 SH3BP1 HMGN1 AC125603.1 ENSG00000251670 ENSG00000231441 PLEKHM3 CRACDL KRABD5
CTIF AC010273.3 ADGRG2 MOCOS H4C2 BTF3L4 LOC105377730 ENSG00000237008 ENSG00000228407 HELQ AC016257.1 ENSG00000283494 VRK3 ZNF2 AL031432.3 HEXA-AS1 MMP11 ENSG00000279879 NR2F2 MEMO1 MSANTD2 NCR3 CISD2 LINC02593 TRIM6
COL27A1 EED TNPO2 ENSG00000213522 ENSG00000228976 ENSG00000267120 ENSG00000270623 TMEM138 PIK3C2B RRAGC ENSG00000265798 DHRS7B CXCL6 RANBP6 SMARCC1 SUGT1P3 ZNF804B MIR342 PPHLN1 AL663074.1 ATOX1 HESX1 ENSG00000267654 TONSL LINC01252
ENSG00000253338 ZDHHC20 TREX1 LOC124904917 GIGYF1 DMRTA2 LOC100128362 RBFA ENSG00000270344 SLC39A6 STT3A LPAR2 RPL35P3 AL353708.1 AP1M1 SLC2A8 IL6RP1 AC002511.1 EFEMP2 ENSG00000261831 OPHN1 ARHGAP29-AS1 MYO16 PARVA TGFB3
ENSG00000259784 MATN4 CPSF1 PCMT1 ZFAND2B PKMYT1 DNER AC068057.1 RBBP5 IFT56 RDH5 CREG1 RRAGA TM2D1 SLC25A20 DCC SYT5 NCAM1-AS2 H2AC21 PPP5C GLDN HYAL1 PHKA2 NDUFAF4 DNAJC22
UBE2G1 ANKHD1-DT TBC1D25 GJC1 CCDC30 RNU6-1111P LMO7-AS1 GRID1-AS2 RARA RNLS FBXO3 ARSK ENSG00000122872 EIF3K TBC1D13 HMGB1 DLX6 LOC100422399 IPO8 ENSG00000226965 CEP85L KIF9 RNASEL BRSK2 AC124301.1
ZSCAN9 MIR4435-2HG RNF19B BEND5 REC114 PDK4 ACTR1B MRPL38 AL121820.2 RNF103 ATXN2 ENSG00000279257 PILRB AP004609.1 TMEM67 USP47 COPS8-DT MIR578 FCER2 TNRC6B MICU2 UQCC5 ARV1 LINC02052 CCDC57
AC103952.1 ARHGEF2-AS2 AC005906.2 ENSG00000271163 ENSG00000255230 TUBA8 WDR53 ENSG00000271215 TNRC18 DSCAML1 ANKRD42 MRPS11 BASP1 CALHM6 CCSER1 RNU7-181P ENSG00000236146 USP40 MIR4479 THAP6 CSF3R DISP3 SDHAF4 AF067845.4 PUS10
CRELD1 ENSG00000273106 C6orf52 MCM8 PTPN3 SRGAP2C RING1 ENSG00000196605 NAXE MYO9A PABPC5-AS1 ATG9A LOC101929609 METTL25 TLR3 ZNF833P ENSG00000272994 MRPS31P5 TMEM209 RNU6-1121P ENSG00000218976 MECP2 DOLK FUOM CIITA
GMNN CFAP276 ANAPC1 RNU6-107P SLC45A4 BNIP1 KHDC4 AC008906.2 VSTM2B-DT AC004801.3 ENSG00000280850 LYSMD1 ATP2A1 GRPEL2 TTLL4 KRT4 DNAH12 RNY4P29 ENSG00000255551 LRRC8C IL12A THBS1 MIER2 TP53AIP1 ENSG00000251107
MCL1 EDC4 MIR10B FBXL14 THAP5 RFC4 EEF1D MTX1 EGLN3 ENSG00000237938 MAOA STX11 SPRYD4 C1orf167 C21orf58 LOC105372703 EML3 GUCD1 CLDN6 DGKG DDN NDUFC2 MIR6790 MYLK2 PHYHD1
AC012313.9 MTMR9 ENO3 BTBD3 ENSG00000258741 ARMC5 HCN3 HS2ST1 AL356740.3 LOC124901990 ZNF35 PEX10 RALBP1 NELFB RAP2C-AS1 FADD USP8 LCMT1-AS1 ALOX12P2 SURF2 LINC01619 CCDC59 PIP4P2 PSMC5 PAX4
ZNF350-AS1 AL133551.1 UFC1 CWC27 GLYATL1 STK39 EMP2 UBXN11 INO80D BKGD VOPP1 MELTF FGF14-AS2 PLPPR1 KLHL7 MTRR BSN-DT FRG1-DT TPRKB NBPF25P ORC2 RN7SL736P SLC6A2 NHSL1 ENSG00000236200
KCNT1 S100A2 UTP6 MSRB3 RNY3 MIR4510 CDK8 CCDC9 AC079414.3 C8orf88 C3 LOC101928924 MT-ND5 MT-TH MAP2K2 ENSG00000235333 GALNT11 PEX6 IGLV2-8 TEDC2 FDXACB1 NCKAP5-AS2 NAGK RANBP2 AGK-DT
AC078909.1 PLAGL1 SNRPA1 DUSP18 ENSG00000234494 MGST2 LINC01012 AC005696.2 FBXO41 PKD2L2 PRORSD1P ADAP2 GGCT RNU6-1051P FGD5 ZNF594-DT REEP1 ENSG00000256721 YPEL3 SLC7A11-AS1 EFNA4-EFNA3 LTBP2 PSTK ENSG00000263551 MBD4
SDAD1P1 STAU2 ENSG00000232480 MARCOL ARL1 ASB5 LAMB1 ENSG00000226819 ENSG00000227790 CABP1-DT RDH14 ENSG00000223538 MT-TW SSBP2 ZNF566-AS1 MGP ATPAF1 F2RL1 ITSN1 REEP5 MAPK7 AC116025.2 ENSG00000171714 MYG1-AS1 TTC23L
HOXB4 MREG CYP2J2 ZNF250 MDFIC MYOCOS ERAL1 USB1 LRBA HERPUD2 NMB ENSG00000257060 CFAP99 DPH7 AC006213.2 ZNF787 PTPRT-DT EIF1B RNU6-792P ZMIZ1-AS1 BFSP1 ENSG00000272556 HELZ2 GTPBP3 AKAP11
DNAJC14 MT-CO1 IRF2 ORC5 ZNF615 TMPRSS5 RNA5SP301 PMPCB DUSP23 POLR3H FYN ICAM1 RPL27 RINT1 TMEM263 KIAA0825 RPL38 RNF115 DDX31 UBE2B DMGDH NSMAF CLPTM1 PLEKHG4 NPR1
COMT ENSG00000187762 AC087752.3 AC018866.1 UBASH3B OR6B2 TRIM16L AC011450.1 LGR6 TMEM269 LAMC1 SMCO4 FLJ38576 ENSG00000282933 PLCXD3 ENSG00000279243 Z98752.4 DAPK2 RBMS3 TBCC AL391497.1 DAPK3 SERTAD3-AS1 EHBP1 SDF2
IGF2BP3 GID4 ZNF781 AC145124.1 ENSG00000236442 TPRG1 DYNLT2B AL139035.1 ZNF460 CRYZL1 SH3PXD2B PARD6B KIF3C IFT20 CXXC5 SPC24 TUB ENSG00000271370 PXDC1 PSMA3 ISCA1 GINS2 LIN7B ENSG00000250564 ENSG00000217004
PDE11A RASSF3 PDIA6 MAPRE2 ENSG00000250384 MIR3688-1 ABCA3 AXDND1 PIGL TMEM116 ENSG00000280440 MXD1 INTS9 TUBA1B RPL34P5 TRMT61B BCLAF1 SPRYD3 RUNX1T1 LOC112268270 SPRTN ZNF623 ENSG00000261067 COXFA4L3 AC245052.1
HEY1 ENSG00000229334 ENSG00000231123 AC083880.1 FLAD1 RFX5 ENSG00000215380 TNFAIP2 TEX52 DANT2 CDC42EP3 ATP6V0CP3 AVEN AC020658.4 DNM3 SEC31A KRT18P37 ATP5MGP3 AIRIM AL390066.1 ENSG00000279809 RAB20 USP27X PLEKHM1 CHRM3-AS1
ENSG00000235994 GPRIN1 SCAP APOLD1 RPL13P5 LITAFD CPE ABTB2 ENSG00000255568 EXOC8 RCAN1 PAFAH1B2 ZNF85 TRBV3-1 CT66 SLC25A10 ENSG00000265136 AC090116.1 LINC01354 ENSG00000267417 CPSF4 MIR7-3 AC122710.1 BCAS2 GUCY2D
SMC1A SMARCA4 VAV3 G3BP2 ENSG00000267348 ISL1 DALRD3 CENPH SAMD12 AC048344.4 TPST1 TZMP1 DROSHA TOLLIP-DT ZCCHC9 BLM NUDT16L2P SLC39A12 TMEM109-DT ENSG00000269811 MIR4291 EWSR1P2 ANKRD60 HAUS2 RSU1
PYCR2 ATP5PD HOXC13-AS TMEM64 AC004233.2 HPGD AL162311.3 AL034428.1 ENSG00000230457 ADCY5 LOC101929106 ZBTB3 AP000894.3 INVS PLA2G6 GOLGA1 LOC100128059 ENSG00000182625 ALDH3A1 BLZF1 KAT14 PDGFC AOX1 TOR3A NIPAL4
LOC105370103 HCN2 IMPA2 KCNH8 UBE2V1P4 EPC1-AS1 PLSCR1 TUBGCP5 SLTM MMP24OS MCM3AP-AS1 IK ATOSB BTAF1 SDK2 ANKRD23 ENSG00000279962 AL161937.1 EEF1A1 LIMA1 GCNT2 LAMP5-AS1 R3HCC1 LAS1L EBP
LGALS8-AS1 MAIP1 ENSG00000224388 ENSG00000233590 ENSG00000278987 AL138762.1 ENSG00000267144 EEPD1 PIDD1 AC079305.1 JAKMIP2 DNAJC7 FOXN1 CLINT1 CACNA1H AP001453.1 LRRC72 ENSG00000218586 C1orf174 LINC01278 ZNF878 AC243654.3 PRSS59P AGAP2 MPPED2
QSOX2 ELL LINC01690 LMF2 SEMA3B NCKAP1L C1QL4 DES ENSG00000176700 AC008443.4 SSH3 GCDH ENSG00000215483 RPS6KC1 ATG101 FETUB CPT1C AC097532.2 IGF2 SEPTIN7P1 DHCR24 ZNF43 DRC5 ENSG00000234571 RPL7A
ENSG00000248668 SEC23A-AS1 ERCC6L API5 ALG9 ENSG00000271071 ENSG00000257808 ENSG00000238045 INSR LINC01518 ZNF160 PSMD8P1 SRCIN1 ZSCAN32 FER PABIR3 DNAJA4-DT LYPLA2 GTF3C5 CIMIP2A RNU6-1309P SULT2A1 ENSG00000253379 LDLRAP1 SASS6
AC078883.2 STK16 PPP6R3 GREP1 NPM1 LRRC10B ZNF732 USP12 ASTN2 CLK1 CES2 NFIC CHORDC1 MPND AC005972.1 AC002128.1 RPF2 FAM184A SYP KRT36 ARRDC3 DZIP1L RPS6KB1 WASHC4 COG6
LHX4 AC017083.1 ENSG00000223984 PACRGL LOC105371430 NOG CFAP20 ENSG00000234091 RNA5SP242 ABCC13 RWDD3 POU6F2 TUBB4A KAT7 FDFT1 MGLL TRPT1 ENSG00000234699 ECSIT NPTX1 NTAN1 SMIM26 FIBP SLC44A3 WIZ
RNPEP MARCHF4 SSPN SEC61G-DT AL592166.1 MST1R AC025752.1 FAIM PAK5 MIR6892 GPR179 MDH1B AL451085.1 SRRM2 IFT38 ABCF1 ENSG00000228485 ATP6V1C1 CETN2 TMEM165 JTB PDXP ENSG00000271086 AL121672.1 HDAC4-AS1
SERTAD3 UQCRQ WDR17 SLC67A2 GPR161 RBM27-POU4F3 ZNG1E AZI2 ENSG00000237265 PEX19 HIVEP1 TBL3 TAT-AS1 PDE2A-AS1 TAF5 TRGV1 DNAH17 GUSBP1 ALKBH8 ENSG00000233672 DANCR RAD51 MIR219B ENSG00000244060 CCDC34
PPP1R8 GOSR1 AC114956.1 AGBL5 ANXA11 C10orf88B PPP1R18 EPM2AIP1 AGBL5-AS1 MTARC1 PRRG4 RN7SL424P RASL11A LCN15 AC078909.2 CPPED1 RBM15B GTF2H3 LINC03009 CHGA SFXN5 GUSBP2 ENSG00000244627 SLC30A5 FSIP1
ZNF460-AS1 KDM5C IFITM5 KRTAP8-1 IP6K1 SMTN SUMO1 AL355076.2 TTC12 ENSG00000225282 ENSG00000258691 SENP5 GALK1 PANK1-AS1 LINC01304 ENKD1 H3C8 SLC39A14 AC010139.1 UBP1 MARF1 MED17 MGST3 BMAL1 UBOX5
LINC03126 RNF6 ENSG00000269038 RNFT1 ZNF836 ENSG00000229970 RUFY2 AC068888.2 DOCK2 PTPN21 R3HCC1L STX18 MRM3 NRF1 ATP6V0C ZSCAN16-AS1 AC068987.1 GPR160 ENSG00000243243 NIPAL2 ZFHX4 LRRC37A17P ENSG00000264488 ENSG00000260342 SHROOM2
UHMK1 PRR27 PSMA3-AS1 CLCC1 ENSG00000225760 LINC02579 OSCAR ENSG00000228466 ENSG00000270177 CCDC121 YWHAH SMIM2-AS1 ENSG00000279691 ITPRIPL1 LINC01115 PLEKHA1 TEF STK32B CRYBG3 ADGRG6 ENSG00000279253 PTPRK SEC23B THAP7-AS1 ECRG4
EIF2AK3-DT LATS1 LINC00028 AGO3 SEPSECS RN7SL377P GEMIN7 REXO1 ENSG00000225808 VIRMA ZNF319 CMBL RNU1-2 MIR196A2 NUP93 DMXL2 DHX29 ZFYVE19 PLEKHG1 LOC100288097 RBFOX3 ZSCAN25 AC007881.3 AC087388.1 ADARB2-AS1
ENSG00000255432 PASK NRXN3 ENSG00000120709 SAV1 RN7SL698P ADSS2 ATP5IF1 CDKN1A AC011481.1 AC073133.2 WSB2 ENSG00000254465 ELFN2 CETN3 KCNS3 TRAF3 CNOT12 SPG21 HPS1 KCNJ15 RNA5SP203 ENSG00000283528 SALL2 TUBB2B
ENSG00000265015 EAF1 TOX ENSG00000271109 MTHFD1L CCDC174 DRC10 SMARCA1 LINC03065 HSH2D ZNF587 LOC124904242 ENSG00000242387 SNORA73B AP1G2 TBC1D17 AC121338.2 UAP1 AKT3 ELSPBP1 RABL6 FBXL3 AFF1 ENSG00000283224 ZNF735
CDH3-AS1 KLHDC9 RAB44 IDH1-AS1 PRKAR1B-AS1 GALE AL596244.1 CUL2 ENSG00000213150 LOC100420981 RGPD3 ATP6V1D AMPH GPM6A TOM1L1 PRKN EGFR POFUT3 PCSK4 C1QTNF12 ENSG00000169075 KRT85 CCNC LINC01637 RPL23AP82
SAXO6 ARHGEF9 PHF3 ENSG00000234115 PLD5 CFAP53 AC004706.1 CYLD-AS1 SLC49A3 CDH9 MIS12 CAMLG USH1C ANKRD40CL ENSG00000241098 ATRAID NDUFB2-AS1 ENSG00000231160 NUCKS1 AC009126.1 B3GNT2 ARMH1 FOS SGTA CFAP161
SLU7 MLF1 C10orf71 LOC124903852 ITIH4 IFT80 FTH1P22 C11orf68 SLC35D2 NXPH1 H4C8 ENSG00000240875 WASHC2A GPR26 CAPN13 RNU6-1304P PAIP1 H1-2 AC107072.1 RGS5 RNF150 DSP-AS1 AC091705.1 BBS1 ENSG00000227959
FMC1-LUC7L2 MIR8077 NUP54 LMTK1 ENSG00000230039 ANKRD11 HMMR MRPL51 ZNF649 CCNB1IP1 ZFAS1 KTN1-AS1 ZNF783 BTBD10 DNAJC25-GNG10 SUV39H1 ZC3H7B KIAA1328P1 BRAF AC073842.2 NAA50P2 PELO-AS1 PDK1 RSKR GALNT7
ENSG00000266929 FAM169A OR7E46P SLC25A37 AK8 AC243773.2 RNF182 FAM3B NUP50-DT ENSG00000280893 ANKRD18B TCEA2 PHLDA1-AS1 CREBBP ENSG00000236807 SNX15 RPL23AP79 FRG1CP AURKA NELFA MTUS2 PRR4 RETREG1 ECPAS NKX2-2
Z93241.1 ENSG00000215878 ZRSR2 MIR1915HG XRN2 SACK1E PCGF1 NME6 TBC1D30 ENSG00000274836 MEAK7 ENSG00000256500 ARID3A ARGLU1 RUSF1-DT LINC01352 AC010980.1 CCDC83 GLUD1 ENSG00000264920 ARHGAP27 MIR6865 FKBP2 ENSG00000224040 NAA38
ACER3 AC010768.2 PAX3 PDE7A SLX9 WDR73 ENSG00000264914 TAF9 LINC01504 Z99774.1 SLC25A39 SLC35G2 DBF4B UROS AL162412.1 DUSP21 AP001458.1 MBP MDH1 VTRNA1-2 ZBTB43 AL139246.1 OPRD1 OR7E14P DSTN
ENSG00000254537 ENSG00000236141 ZNF687 C11orf58 RNVU1-34 KPNA5 LRRC8E MICU1 ENSG00000164616 NFE4 KAT2B MED25 TSPAN14 PBDC1 HCN4 PLS1 LETM2 TPD52L2 LOC400622 ENSG00000237141 AC002310.2 BRD1 ZNF284 P3H2-AS1 ENSG00000178636
MATN2 RPL35 TFAP4 KIFBP KAZALD1 BCAP31 ENSG00000130201 ZNF711 ENSG00000259712 AHI1-DT TTC14-DT ARHGEF4 RNU6-9 RSRP1 AGPAT2 DYNLRB2 RAB9B LPGAT1-AS1 SCLT1 ENSG00000258674 KCTD4 PAFAH1B3 HSPB2 ADAMTS2 ENSG00000225205
SLC27A1 AC007272.1 RS1 TAF1 RPL36AP41 TYK2 ENSG00000260498 YKT6 ENSG00000250349 AC019254.2 TOMM20P2 TRAPPC6A ZNF875 TTLL12 ZNF451 SRGAP2 GSTP1 MAP3K2-DT TMEM141 MIR124-1HG UTS2B ENSG00000260093 ENSG00000280305 ENSG00000235290 DNAH7
AC084809.1 NECAP1 RRP7BP ENSG00000264644 LINC02983 DLGAP4 CLDN1 AC018755.1 NOA1 IKZF5 SNORD10 FECH PSMD8 TRIM56 AL645941.3 AC092376.1 BLOC1S1 GRB14 MEF2C CACNB4 AL136301.1 ENSG00000255883 LINC01485 PLLP RECQL
TIGD7 DDERMMAL LOXL1-AS1 CMC1 ODF1 SERTAD4 ENSG00000251342 DGAT1 GTF3C1 CBY1 NAT1 AC073389.1 PIAS3 RECQL4 HOXB13 SLC6A1 ANO2 ENSG00000277496 ZNF692-DT NDUFAF6 MTHFD2P1 TAF12 IGLV1-51 CCNI RMI1
MIR4257 IFT43 SEC63 UBE2F NABP1 CYP2U1 APBB2 RNF4 LRRC37A5P ENSG00000254151 MIR6077 POLD3 BRWD1 MGME1 SOX6 TXNDC9 SLC16A14P1 PPP1R3D NT5C3B KPNA2 C5AR1 SGK1 HM13-IT1 CD101-AS1 NFATC4
LOC100419668 ZNF304 SLC41A3-AS1 PHF1 GALNT12 TMEM132C CEP128 MAP4K2 ENSG00000233246 CTSV GALNT15 AL355803.1 SIRAL1 LEO1 CACNG7 SH3BP4 TMEM214 AC008608.2 SPATS2 DUX4L26 CYP4F26P SIDT2 MGAM ANKRD36BP2 EGFLAM-AS4
ENSG00000270236 ZNF816 CCT6A SHMT1 PPIG SREK1 ENSG00000270084 OCRL AC104123.1 ANKRD1 DECR1 RNF168 NGFR ENSG00000176912 POU5F1 PLEKHA8P1 TBC1D8 TRPM7 MIR454 ENSG00000004866 IPO4 PPP1R3C TRPM4 CUL9 CACYBP
CYP4F2 AC090912.1 ENSG00000262879 ENSG00000237646 CLIC4 CPNE1 MRPL14 KCTD3 RXRG LAMC3 EIF2AK2 GLRX5 GNAI1 MED21 LOC124906144 MBL1P ENSG00000203706 RAB39A AGGF1 ABCA2 ENSG00000251450 ASH1L ZNF691 STRA6 SNORD56B
SLC10A3 VASH2 RSAD1 B3GALT6 AMER2 ENSG00000270775 MOB2 TMEM98 ANKRD26 NPHS1 SEC23A RPL36AL GOLIM4 FGF12 ENSG00000279322 AL390728.6 DEFB1 RSPO4 CLHC1 SRBD1 HYAL2 CTSL ENSG00000226886 DLG3-AS1 REL-DT
GPR85 STAT5B BCO1 ENSG00000279742 ABCC3 TFIP11-DT RNU6-143P ENSG00000230067 RP2 ABHD1 LRFN2 SAT1 SNRPF-DT PRSS23 ENSG00000259630 PYM1 RNF180 ZNF699 AC004839.2 TSPAN19 ENSG00000253966 ENSG00000274430 AC044873.1 LINC00485 CCDC162P
MIR634 PIGX AC040977.1 SCUBE1-AS1 ENSG00000234688 RPN1 IRF4 CD72 ELK1 APLN CES5A PRPS1 AC015849.2 UQCRC2 ENSG00000257847 SORBS1 TOP3A NAV1 BMPR1B KIRREL1 SLC25A4 MAPK9-DT GBE1 RUNX3 OGDHL
ENSG00000265451 IFITM10 MFN1 PHF23 SNORA14B EFTUD2 MRPL50 ENSG00000261395 HORMAD1 GSEC POLR1HASP GSTA9P CHCHD2P5 AC025766.1 LOC105372295 ADRA1D SNX3 TMED2 CCHCR1 ANKRD13A ZMPSTE24 SUGT1P4-STRA6LP SMDT1 ASPHD1 ZNF768
THBS3 OXNAD1 LOC284788 ENSG00000275948 BRD3OS PDE4C HPS5 ENSG00000230124 PSAT1P3 TLL1 ZNF79 ING5 CORO2A SLC52A2 CCDC47 STEEP1 PEMT RN7SL30P SLC35B2 CAMK2N2 TGOLN2 NCOA2 ENSG00000273167 AC008937.1 DCAF8
COA5 ALKBH3 ERICH6-AS1 JAG1 ENSG00000227946 EML1 LINC01133 SLCO2A1 TOE1 AC109322.1 LMLN RNU6ATAC34P ANKS3 PMP22 ENSG00000250293 RNU6-1210P IRF2BP2 ANKRD40 CFAP221 PITX3 PLPP6 CHRNA9 RDUR CACNG2 CD81-AS1
DMTF1-AS1 MIR2113HG ACTN1-DT AL662884.1 ENSG00000259657 NSMCE1-DT ENSG00000260669 ILDR2 ENSG00000260899 ENSG00000231409 CFAP43 ENSG00000229237 LYSET LINC01104 AC112176.1 ZNF628 EGLN1 SLC25A25 CCDC192 CNPY3 U2AF2 AFF4 TIMM10B ENSG00000267475 RPS2P21
PHETA1 ENSG00000271853 ERLEC1 GPRIN3 ALYREF CCNYL7 ROCK1 ETV4 AL365295.1 AC078846.1 SCUBE3 LAYN ENSG00000272741 SMG1P3 SFRP1 CLPB SNCA-AS1 ENSG00000279152 ENSG00000226220 APOBEC3B AL050338.1 TBC1D22B GRB2 SNRPN CTSS
DERL1 ZNF778-DT AC078850.2 NLGN2 TKFC TXNIP PTPRVP ST7-AS2 AC233992.1 BAZ2A ENSG00000219993 CBR3-AS1 RBMS3-AS2 RNA5SP377 PHKG1P1 MLC1 TRAV12-1 ITPRID2 ENSG00000228709 TMEM59 IL2RB RBKS TTC19 PRPF39 ENSG00000249967
INTS12 SELENOW AL445193.2 RCOR3 JPH2 AC090519.2 LINC01426 LRRC45 LOC124901409 ZNF542P ENSG00000237879 ZNF407-AS1 EGR1 DGKE LOC101927572 MAPK4 SLC12A7 PRDM6 DYNC2H1 SNORD84 ENSG00000271100 SNHG8 TLCD3B PIGR PLCD1
NEFM MRPL41 ENTPD1 TMEM250 ABRAXAS2 ENSG00000249786 KCNH7 ZNF84-DT ZNF589 TRAV12-2 ENSG00000253395 ENSG00000279187 GON4L AL137003.2 ASPN SUOX ATP5PF LINC00620 ENSG00000279699 CIB2 SUGT1-DT ZNF56P FAM186A KYAT3 CELF2
TAF10 ENSG00000253840 HAPLN2 ENSG00000263370 PLCL2 MRPL44 RNU6-168P ENSG00000247317 PLA2G4C BOK MIR4795 DVL2 NCOA7 RAB11FIP2 CIBAR1 SNX17 MASTL CC2D2A ENSG00000234108 ZNF251 ENSG00000277583 SORBS2 CGN ACOT4 ENSG00000214439
ENSG00000250654 PRR5-ARHGAP8 WNT5A-AS1 LOC124906002 ENSG00000278993 RNU6-833P HOXB-AS4 ZNF530 SDR39U1 SF3B4 UTP23 IL7 ELN-AS1 TMEM233 LINC00466 NXT2 XIAP DLK1 LINC01337 KARS1 CNPY1 CLSPN-AS1 CILP2 CBX8 AC011352.3

Factor: ZBTB48 (zinc finger and BTB domain containing 48)
